Organism: Rattus norvegicus
Source: miEAA, GO Annotations indirect mature

microRNAs (3):
- rno-miR-150-5p
- rno-miR-290
- rno-miR-342-3p

microRNA set: negative regulation of hormone secretion (GO:0046888)
